Gene set: stomach cancer
Species: Homo sapiens
Database: Harmonizome dataset HPO Gene-Disease Associations
Description: A gastrointestinal system cancer that is located_in the stomach. (Human Disease Ontology, DOID_10534)
Link: http://compbio.charite.de/hpoweb/showterm?id=HP:0012126
Set type: phenotype
Association: gene-phenotype associations by mapping disease genes to disease phenotypes
Measurement: association by data aggregation

Genes (9):
- APC (APC regulator of Wnt signaling pathway)
- CASP10 (caspase 10)
- CHEK2 (checkpoint kinase 2)
- ERBB2 (erb-b2 receptor tyrosine kinase 2)
- FGFR2 (fibroblast growth factor receptor 2)
- IRF1 (interferon regulatory factor 1)
- KLF6 (KLF transcription factor 6)
- MUTYH (mutY DNA glycosylase)
- PIK3CA (phosphatidylinositol-4,5-bisphosphate 3-kinase catalytic subunit alpha)
